haloperidol
Homo sapiens, Harmonizome dataset Guide to Pharmacology Chemical Ligands of Receptors

A compound composed of a central piperidine structure with hydroxy and p-chlorophenyl substituents at position 4 and an N-linked p-fluorobutyrophenone moiety. (Chemical Entities of Biological Interest Ontology, CHEBI_5613)

Link: http://www.guidetopharmacology.org/GRAC/LigandDisplayForward?ligandId=86
Set type: ligand (chemical)
Association: receptor-ligand (chemical) associations by expert curation
Measurement: association by literature curation

Genes (13):
HTR1A DRD4 HTR2B HTR7 DRD2 DRD1 HTR1D KCNH1 KCNJ6 DRD5 HTR2A HRH1 DRD3
